Organism: Homo sapiens
Source: Enrichr library Rummagene signatures
Set type: gene sets mined from supplementary tables of open-access papers
Resource: https://rummagene.com/

Labelled up (19):
- ABL2 (ABL proto-oncogene 2, non-receptor tyrosine kinase)
- AGL (amylo-alpha-1,6-glucosidase and 4-alpha-glucanotransferase)
- AXL (AXL receptor tyrosine kinase)
- CA2 (carbonic anhydrase 2)
- CAMK1D (calcium/calmodulin dependent protein kinase ID)
- CD24 (CD24 molecule)
- CPT1A (carnitine palmitoyltransferase 1A)
- EPHB2 (EPH receptor B2)
- EPHB4 (EPH receptor B4)
- GDF5 (growth differentiation factor 5)
- PCDH7 (protocadherin 7)
- PDK4 (pyruvate dehydrogenase kinase 4)
- PDLIM5 (PDZ and LIM domain 5)
- PLXNA1 (plexin A1)
- PLXND1 (plexin D1)
- RANBP9 (RAN binding protein 9)
- RERE (arginine-glutamic acid dipeptide repeats)
- SHANK1 (SH3 and multiple ankyrin repeat domains 1)
- TRIM8 (tripartite motif containing 8)

Gene set: PMC9538974-JCB 202111137 TableS3.xlsx-AD16 EX527 Up Genes GO BP-Unnamed 78
Study: PMC9538974
